nucleotide-sugar biosynthetic process
Caenorhabditis elegans, Gene Ontology annotations

The chemical reactions and pathways resulting in the formation of nucleotide-sugars, any nucleotide-carbohydrate in which the distal phosphoric residue of a nucleoside 5'-diphosphate is in glycosidic linkage with a monosaccharide or monosaccharide derivative.

Identifier: GO:0009226
Synonyms: nucleotide-sugar anabolism; nucleotide-sugar biosynthesis; nucleotide-sugar formation; nucleotide-sugar synthesis
Parent terms: is a nucleotide-sugar metabolic process; is a carbohydrate derivative biosynthetic process; is a nucleoside phosphate biosynthetic process
Child terms with annotated genes: UDP-N-acetylglucosamine biosynthetic process (6); UDP-glucuronate biosynthetic process (1); GDP-mannose biosynthetic process (4); UDP-D-xylose biosynthetic process (1); GDP-L-fucose biosynthetic process (5)
Aspect: biological process
Evidence codes: IEA electronic annotation

Genes annotated directly (1):
- ger-1 (GDP-L-fucose synthase): involved in, IEA

Further genes annotated to more specific terms (16):
bre-1 C05C8.7 C26D10.4 F52B11.2 gfat-1 gfat-2 gmd-2 gna-1 gna-2 K03H1.13 pgm-3 sqv-1 sqv-4 T03F6.3 tag-335 ZK632.4
